Organism: Mus musculus
Source: Enrichr library MGI Mammalian Phenotype 2017
Set type: genes associated with a phenotype

Genes (35):
- Abl1 (Abl proto-oncogene 1, non-receptor tyrosine kinase)
- Ccnd2 (cyclin D2)
- Cdk5 (cyclin dependent kinase 5)
- Dab1 (disabled 1)
- Dner (delta/notch-like EGF repeat containing)
- Dscam (DS cell adhesion molecule)
- En2 (engrailed 2)
- Foxp2 (forkhead box P2)
- Gas1 (growth arrest specific 1)
- Gli2 (GLI-Kruppel family member GLI2)
- Gli3 (GLI-Kruppel family member GLI3)
- Gnpat (glyceronephosphate O-acyltransferase)
- Grid2 (glutamate receptor, ionotropic, delta 2)
- Lmx1a (LIM homeobox transcription factor 1 alpha)
- Lrp8 (low density lipoprotein receptor-related protein 8, apolipoprotein e receptor)
- Map1b (microtubule-associated protein 1B)
- Myh10 (myosin, heavy polypeptide 10, non-muscle)
- Nfia (nuclear factor I/A)
- Npas3 (neuronal PAS domain protein 3)
- Otx1 (orthodenticle homeobox 1)
- Pax5 (paired box 5)
- Pex2 (peroxisomal biogenesis factor 2)
- Plcb4 (phospholipase C, beta 4)
- Plxnb2 (plexin B2)
- Pomgnt1 (protein O-linked mannose beta 1,2-N-acetylglucosaminyltransferase)
- Pomk (protein-O-mannose kinase)
- Pou1f1 (POU domain, class 1, transcription factor 1)
- Skor2 (SKI family transcriptional corepressor 2)
- Sun1 (Sad1 and UNC84 domain containing 1)
- Tmem176b (transmembrane protein 176B)
- Trp53 (transformation related protein 53)
- Vldlr (very low density lipoprotein receptor)
- Zbtb18 (zinc finger and BTB domain containing 18)
- Zic1 (zinc finger protein of the cerebellum 1)
- Zic4 (zinc finger protein of the cerebellum 4)

Gene list: MP:0000857 abnormal cerebellar foliation
